Organism: Caenorhabditis elegans
Source: WormEnrichr library RNAi Phenotypes WormBase 2018
Set type: genes associated with a phenotype

Genes (10):
clec-178, eef-1A.1, eef-1A.2, eef-1G, eef-2, pbs-5, rpn-2, rpt-4, sir-2.1, skn-1

Gene set: proteasome core activity variant WBPhenotype:0002009
